Transcription factor: ZNF805 (zinc finger protein 805)
Species: Homo sapiens
Database: ChEA3, ARCHS4 co-expression library
Content: the 300 genes whose expression follows the factor's most closely across public RNA-seq samples

Co-expressed genes (300):
OR6N2, OR5D16, ANO2, PVALEF, OR9H1, KIF20B, UBXN7, TRA2A, PARVA, OR1L4, DMBX1, BIN1, ESRRB, RBM11, ARAFP2, RFPL2, MORN1, PITPNA, SLC25A36P1, REM2, FNBP1, SLC12A6, CYP2A13, LCOR, TNKS2,
MON2, CYB5R5, PSG8, RBM17, SLC26A9, RBM15, GATAD2B, ZSCAN25, PLCG2, AP1G1, ISCA1, YBX2P1, RNF169, RELL1, BIRC6, ZNF460, COA5, RPS29P22, NUFIP2, SMCHD1, CCNL2P1, SMG1P1, PPFIA3, H1-4, ZNF335,
RBPMS2P1, HERC1, KLHL11, BCL10, RLIM, ZFYVE1, WNT1, NRSN1, RBM6, MED13L, ZIK1P1, H2BC5, COL20A1, TRIP12, H2BC4, STARD8, HSF1, FBXW11, SMG1P3, SMG1, PALB2, SPAG4, MGA, ARFGEF2, WDR26,
KMT2C, MESTP3, RANBP2, BACH1, H2AC21, ATP11B, GNL3L, DHX8, DIS3, USP34, TRIM75, PLLP, MACF1, UTRN, H2AC4, ASB18, GLRX5, SPTY2D1, H2AC20, H4C8, LRBA, PPEF2, RIF1, LNPEP, H1-2,
H2AC7, ZNF800, H4C2, KDM7A, ARGLU1, BLTP1, TCP11L2, PCNX1, MED13, RIMBP3C, TMEM217, H2AC15, UBR5, H1-3, H2AC8, ARAP2, SACK1A, ATM, LINC00680, PANK3, CFAP54, SP3, RBM12, DST, H2BC10,
SCAF8, H2AC16, PDS5A, RNF103, H2BC18, H4C14, TBCC, PPP1R15B, SETX, H2BC11, ARL5B, FRYL, SNX13, ASCC3, PLCXD2, IL15RA, RPL23AP92, SMCR8, H2AC12, OXNAD1, H2BC17, LPGAT1, KSR2, NSD1, UHMK1,
HSPA1B, WDR74, WAPL, PHC3, RGPD8, ELK4, MT-CO3, AFF4, ZNF354B, H3C2, MT-ND3, ATP13A3, NXF5, GEMIN5, TBC1D2B, AHNAK, H2AC14, VCPIP1, EXOC8, MDN1, H2AC17, HECTD1, VPS13C, TRAPPC10, ERBIN,
DMXL1, GPR153, SMG1P2, IMPA1P1, JMJD1C, AHR, NUP153, SF3B1, DDX6, ARID2, MTMR3, SACS, SBDS, MT-ND4, PTAR1, CLUHP6, DYRK1A, H3C13, TAOK1, H3C12, H3C7, SPG11, YOD1, H3C1, H2AC13,
SLC4A7, MT-ATP6, ATP5MC2, UPF1, CDK7, RLF, URB1, WDFY3, ALMS1, PPP1R8, MT-CO2, AFF1, FAM193B, RB1CC1, ZRANB1, EPB41, VPS13D, USP24, H2BC3, NPC1, RORA, ZC3H11A, SDE2, XRN1, H4C16,
VN1R90P, PABPN1, B4GALNT2, TIPARP, RRN3, ZDBF2, ATP6V0C, SMPD4P2, RC3H2, RIOK3, HIPK3, GOSR1, RCL1, DICER1, LUC7L2, MT-CO1, MTRNR2L8, UBR4, TET3, RIC1, HELZ, OSBPL8, EPG5, KAT6A, GOLGA4,
CEP192, EIF4B, VPS13B, H4C5, ERP29P1, RCHY1, SOCS4, G3BP1, FARSBP1, ZNF143, TRGV11, NUP98, TMPPE, NR3C1, ZNF850, SETD2, MTRNR2L1, GJD4, H2BC15, CD81, PIK3CA, CUL5, H2BC7, PPDPF, MTRNR2L6,
CNOT1, XPO4, SSBP3, RAB11B, MBNL1, KDM6A, NFAT5, TCF20, CHD1, AHCTF1, VPS13A, DOP1A, IQGAP1, ANAPC1, MRPS5P3, ATAD2B, HIVEP1, PSMD12, OPA1, CRB2, PIK3C2A, CYSLTR1, H2AC19, PRR14L, WBP2
